Immunodeficiency congenital
Homo sapiens, DisGeNET, all sources

UMLS: C0853602
Class: Disease or Syndrome; Congenital Abnormality

Score below 0.1, mostly text-mined (8):
SH2D1A, CD40LG, CEBPA, FCGR3A, IFNG, LCK, KMT2A, CXCR4
